Organism: Homo sapiens
Source: Enrichr library DisGeNET
Set type: genes associated with a disease
Resource: https://www.disgenet.org

Genes (86):
- AHR (aryl hydrocarbon receptor)
- AKR1B10 (aldo-keto reductase family 1 member B10)
- AKR1C2 (aldo-keto reductase family 1 member C2)
- APC (APC regulator of Wnt signaling pathway)
- BCL2 (BCL2 apoptosis regulator)
- CASP8 (caspase 8)
- CCL2 (C-C motif chemokine ligand 2)
- CCL27 (C-C motif chemokine ligand 27)
- CCN2 (cellular communication network factor 2)
- CCR1 (C-C motif chemokine receptor 1)
- CCR4 (C-C motif chemokine receptor 4)
- CD44 (CD44 molecule (IN blood group))
- CD58 (CD58 molecule)
- CD86 (CD86 molecule)
- CLDN1 (claudin 1)
- CRHR1 (corticotropin releasing hormone receptor 1)
- CSF2 (colony stimulating factor 2)
- CTSS (cathepsin S)
- CXCL14 (C-X-C motif chemokine ligand 14)
- CXCR3 (C-X-C motif chemokine receptor 3)
- CYP1A1 (cytochrome P450 family 1 subfamily A member 1)
- CYP1B1 (cytochrome P450 family 1 subfamily B member 1)
- DDIT3 (DNA damage inducible transcript 3)
- DEFB1 (defensin beta 1)
- DUSP1 (dual specificity phosphatase 1)
- FABP4 (fatty acid binding protein 4)
- FLG (filaggrin)
- FN1 (fibronectin 1)
- FTH1 (ferritin heavy chain 1)
- G6PD (glucose-6-phosphate dehydrogenase)
- GCLC (glutamate-cysteine ligase catalytic subunit)
- GLB1 (galactosidase beta 1)
- GSR (glutathione-disulfide reductase)
- GSS (glutathione synthetase)
- GSTP1 (glutathione S-transferase pi 1)
- HDAC4 (histone deacetylase 4)
- HLA-DMA (major histocompatibility complex, class II, DM alpha)
- HMOX1 (heme oxygenase 1)
- HSD17B10 (hydroxysteroid 17-beta dehydrogenase 10)
- HSP90AA1 (heat shock protein 90 alpha family class A member 1)
- HSPB1 (heat shock protein family B (small) member 1)
- IFNG (interferon gamma)
- IGFBP2 (insulin like growth factor binding protein 2)
- IGFBP6 (insulin like growth factor binding protein 6)
- IL10 (interleukin 10)
- IL18 (interleukin 18)
- IL1A (interleukin 1 alpha)
- IL1B (interleukin 1 beta)
- IL37 (interleukin 37)
- IL4 (interleukin 4)
- ING1 (inhibitor of growth family member 1)
- KIF2C (kinesin family member 2C)
- KRT10 (keratin 10)
- KRT2 (keratin 2)
- KRT4 (keratin 4)
- LCN2 (lipocalin 2)
- MIR150 (microRNA 150)
- MLANA (melan-A)
- MMP10 (matrix metallopeptidase 10)
- MMP8 (matrix metallopeptidase 8)
- NQO1 (NAD(P)H quinone dehydrogenase 1)
- NQO2 (N-ribosyldihydronicotinamide:quinone dehydrogenase 2)
- NRG1 (neuregulin 1)
- OSM (oncostatin M)
- PI3 (peptidase inhibitor 3)
- PIR (pirin)
- PRDX6 (peroxiredoxin 6)
- PSMD12 (proteasome 26S subunit, non-ATPase 12)
- S100A8 (S100 calcium binding protein A8)
- SAA1 (serum amyloid A1)
- SERPINB3 (serpin family B member 3)
- SERPINB4 (serpin family B member 4)
- SLC7A11 (solute carrier family 7 member 11)
- SOD1 (superoxide dismutase 1)
- SOD3 (superoxide dismutase 3)
- STOML2 (stomatin like 2)
- TLR4 (toll like receptor 4)
- TLR8 (toll like receptor 8)
- TNF (tumor necrosis factor)
- TNFSF9 (TNF superfamily member 9)
- TPSAB1 (tryptase alpha/beta 1)
- TXN (thioredoxin)
- TXNRD1 (thioredoxin reductase 1)
- UGT1A1 (UDP glucuronosyltransferase family 1 member A1)
- UGT1A6 (UDP glucuronosyltransferase family 1 member A6)
- VEGFA (vascular endothelial growth factor A)

Gene list: Contact Dermatitis
